Organism: Homo sapiens
Source: Enrichr library Rummagene signatures
Set type: gene sets mined from supplementary tables of open-access papers
Resource: https://rummagene.com/

Labelled up (187):
ACO2, ADAM21, ADAMTSL1, ADRA1A, ANKRD42, ANKRD9, APOC2, APOE, ASIC3, ATP2B2, ATP6V0D2, ATXN7L1, ATXN7L2, ATXN7L3B, AXIN2, BCAN, BEND4, BEND5, BMP1, BMP7, CALM3, CAPN6, CCND3, CELF2, CELF4,
CFAP221, CFAP74, CFTR, CHCT1, CIB3, CNOT6L, COL4A3, CORO1A, COX6A1, CP, CYP2B6, DNAH1, DNAH11, DPEP3, DRP2, DYRK1A, EIF3F, ELAVL3, ERICH1, EWSR1, FCRL3, FCRL5, FREM1, FSD1, GABRA2,
GABRB2, GABRG2, GAD2, GAL3ST3, GALNT17, GALR3, GIGYF1, GNAS, GNG2, GPIHBP1, GRIA3, GRK5, H2AC7, H3C13, H3C14, H3C15, HBE1, HES2, IFNA1, IFNA10, IFNA13, IFNA14, IFNA16, IFNA17, IFNA2,
IFNA21, IFNA4, IFNA5, IFNA6, IFNA7, IFNA8, IGF1, IHH, IHO1, INPP4A, ISYNA1, JAK3, KANK2, KCNA3, KCNG2, KCNH2, KCNIP2, KCNK12, KCNK15, KDM3A, KIR2DL1, KIR2DL2, KIR2DL3, KIR2DL4, KIR2DL5A,
KIR2DL5B, KIR2DP1, KIR2DS1, KIR2DS2, KIR2DS3, KIR2DS4, KIR2DS5, KIR3DL1, KIR3DL2, KIR3DL3, KIR3DP1, KIR3DS1, LHCGR, MAGEB1, MAGEB2, MAGEB4, MAP2K5, MAP3K3, MAP4K1, MIDN, MINDY3, MMP14, MPO, MS4A8, MYOZ3,
N4BP2L1, NFIX, NOP16, NOTCH1, NRG2, NRROS, OLFM3, OR1C1, PDCL2, PIANP, PIEZO2, PIRT, PLB1, PLCXD2, PMEL, PNKD, POU2F1, PPARGC1B, PPP1R3B, PSPN, RAP1GAP, RBM17, REN, RFC1, RNASE1,
RNF5, RREB1, SCP2D1, SEMA6D, SHANK2, SLC13A3, SLC16A8, SLC25A53, SLITRK1, SNRPN, SNURF, SOWAHA, SPI1, SUFU, SV2B, SYCP3, SYT15, SYT15B, TACC2, TBX1, TIMM13, TMCC1, TMPRSS5, TNIK, TRHR,
TTC39A, U2AF1, UNC5C, USP36, VPS45, VSTM4, WWC2, ZBTB40, ZEB2, ZNF703, ZPBP2, ZSCAN18

Gene list: PMC3844397-1479-5876-11-198-S8.xlsx-Top Genes Up PDX-Unnamed 2
Study: PMC3844397
